Organism: Xenopus tropicalis
Source: Alliance of Genome Resources disease annotations
Evidence codes: IEA electronic annotation

Associated genes (1):
- rras2 (RAS related 2): implicated via orthology, IEA based on RRAS2 (Hsa)

Disease: Noonan syndrome 12
A Noonan syndrome characterized by macrocephaly, facial anomalies including hypertelorism, downslanting palpebral fissures, and low-set ears, and other Noonan syndrome features that has material basis in heterozygous mutation in the RRAS2 gene on chromosome 11p15.2.
Identifier: DOID:0112170
Synonyms: NS12; RRAS2-RELATED CONDITION
Parent terms: is a autosomal dominant disease; is a Noonan syndrome
